# CMTM7

Organism: Homo sapiens
Source: miEAA, NPInter mature

microRNAs (21):
hsa-miR-3065-3p, hsa-miR-200a-3p, hsa-miR-378f, hsa-miR-378c, hsa-miR-195-3p, hsa-miR-4319, hsa-miR-500a-3p, hsa-miR-193a-3p, hsa-miR-506-3p, hsa-miR-876-5p, hsa-miR-3167, hsa-miR-16-2-3p, hsa-miR-125b-5p, hsa-miR-125a-3p, hsa-miR-1224-3p, hsa-miR-3176, hsa-miR-1197, hsa-miR-378i, hsa-miR-502-3p, hsa-miR-193b-3p, hsa-miR-331-3p
